# DOK

Organism: Homo sapiens
Source: Enrichr library DepMap CRISPR GeneDependency CellLines 2023
Set type: genes whose CRISPR knockout reduces the fitness of a cancer cell line
Resource: https://depmap.org/

Genes (418):
AK1, AKNAD1, AKTIP, ALG10B, ALG5, ANKMY2, APC, APIP, ARHGAP11A, ARHGAP30, ARHGEF7, ARL1, ARMH1, ARNT, ASCC3, ATOSB, ATP5MC1, ATP5MC2, AURKAIP1, BARD1, BARHL2, BET1, BIRC2, BIRC6, BNIP3,
BOLA3, BRK1, BTAF1, C2orf76, CA5A, CAB39, CALCOCO2, CAPRIN1, CBX3, CCDC137, CCDC28A, CCDC30, CCDC63, CCDC93, CCIN, CCL7, CCNB1IP1, CCNC, CCP110, CDC25B, CDK6, CEP126, CEP85, CEP95, CEP97,
CHD8, CIMAP3, CKAP2L, CLCC1, CLK2, CMA1, CMIP, COA5, COA7, COCH, COIL, COMMD3, COMMD8, COX19, COX5B, COX6B1, CPAMD8, CRIP3, CRIPT, CRK, CTDNEP1, CTSG, CYFIP1, CYTH3, DAZL,
DDX50, DEFB129, DENND1C, DHODH, DHRS12, DHRS3, DNAI3, DNAJA1, DNAJB6, DPM1, DPPA3, DPY30, DROSHA, DUXA, DYRK1A, EAF1, EDF1, EEF1A1, EFR3A, EGFR, EIF5B, ELL2, ENDOG, ENSA, ENTR1,
EPC1, ERBB2, ERBB3, ERLN, EXT1, EXTL3, F2R, FAIM, FAM171B, FAM177A1, FAM220A, FAM229A, FAM91A1, FANCI, FAR2, FBLIM1, FCER1A, FCGR1A, FERMT1, FIS1, FOLH1, FOSL1, FOXK1, GAB1, GALK2,
GJA3, GLRA2, GMNN, GNB1, GOT2, GPI, GRAMD2B, GRAP, GRSF1, GSTM2, GTPBP10, H2AC8, HAPLN1, HENMT1, HNRNPA1, HNRNPA2B1, HOXC4, HSBP1, HSF1, HYAL4, HYDIN, ICE2, IER3IP1, IMMT, INTS10,
INTS15, INTS4, IQCB1, ISCA1, IST1, ITGB1, KAT7, KCNA10, KGD4, KIAA1143, KIF2A, KLF1, KLF16, KLF5, KPNA4, KRAS, KRTAP17-1, KRTAP4-9, KRTAP5-3, LAMTOR4, LARS2, LCE1F, LCE2C, LLPH, LRRC37B,
LYRM2, MAEA, MAP2K4, MAPKAP1, MCMDC2, MED19, MED7, METTL15, METTL17, MIPOL1, MIX23, MMGT1, MRPL1, MRPL11, MRPL15, MRPL16, MRPL17, MRPL18, MRPL19, MRPL20, MRPL23, MRPL24, MRPL28, MRPL3, MRPL30,
MRPL40, MRPL42, MRPL48, MRPL50, MRPL54, MRPL58, MRPL9, MRPS18B, MRPS18C, MRPS25, MRPS26, MRPS27, MRPS31, MRPS35, MS4A6A, MSL1, MTFMT, MTMR3, MTRF1L, MYBL2, NCKAP1, NCKAP5L, NCOA6, NCOR1, NDRG2,
NDUFB1, NDUFB6, NME2, NMI, NPB, NPM1, NSFL1C, NT5C3A, NUCKS1, OLA1, OTUB1, PAK2, PARL, PARN, PARS2, PC, PCM1, PCNP, PDCD5, PDCL2, PDCL3, PFDN4, PIGH, PIK3CA, PKN2,
PLG, PNISR, PNPLA8, POLK, POLQ, POT1, PPL, PPP1R3E, PPP2R2A, PPP3CB, PPT2, PRKAG2, PRKRIP1, PRORP, PRPF39, PRRT2, PSG8, PSMB11, PTCD1, PTRH2, RALGPS1, RANBP1, RANBP3, RAPGEFL1, RBIS,
RBM12, RBM18, RBMS1, RBSN, RCN2, RCOR1, RCOR2, REV3L, RFC1, RFWD3, RGS13, RIPK3, RMND5A, RNASE13, RNASEK, RNF180, RNF181, RNF212B, RPL13A, RPL15, RPL21, RPL23A, RPL35A, RPL36A, RPL6,
RPL7L1, RPP25L, RPRD1B, RPS10, RPS2, RPSA, RRAGC, RRN3, RSRC2, SAT2, SCAF1, SCG5, SEC62, SFR1, SFTA2, SHC1, SHLD2, SHOC2, SLAMF1, SLC22A17, SLC25A24, SLC25A25, SLC25A40, SLC44A3, SMG1,
SMS, SNRPD3, SNTA1, SNX32, SNX6, SP2, SPAG9, SPANXN4, SPINK14, SPRR1B, SPTSSA, SSBP3, SSR2, SSX5, STAMBP, STN1, STT3A, STX4, STXBP3, SUCLA2, SYCP1, SYNCRIP, TACC3, TBL1XR1, TCERG1,
TDRD10, TEAD3, TEFM, TFAP4, TGFBRAP1, THAP5, TIGD1, TIMM8A, TM2D1, TM2D2, TM2D3, TMEM165, TMEM167A, TMEM184C, TNPO1, TRAPPC13, TRIO, TRMT10C, TSHB, TSLIG3B, TUBB4B, TUBE1, TUFM, TXNDC9, TXNRD1,
TYK2, UBA5, UBA6, UBE2H, UBE2K, UBE2V1, UBR2, UCHL5, UEVLD, UFC1, UFM1, UGT2B15, UQCR11, UQCRB, UQCRQ, USE1, USP18, VCL, VOPP1, VPS45, VPS50, VTI1B, WAC, WARS2, WDR26,
WDR36, WDR70, WDR73, YAP1, YEATS2, YWHAZ, ZBED11, ZBTB41, ZFHX2, ZFP36L1, ZNF222, ZNF273, ZNF486, ZNF564, ZNF658, ZNF844, ZNF99, ZRANB1
